MYF5 (myogenic factor 5) (part 1 of 2)
Homo sapiens, GTRD 20.06

Method: at least one ChIP-seq meta-cluster of the factor in the promoter, -1000 to +100 bp from the transcription start site

Bound genes (4997):
NPHP3, AC009163.6, ENSG00000238131, PPP2R1A, TOR1AIP1, ENSG00000267477, PGP, METTL1, AC083801.2, CLN8-AS1, C11orf52, ZNF649-AS1, AC016738.1, PNRC2, ZBED3-AS1, NUBP1, AC084781.1, Z98752.4, IARS1, IQCH-AS1, TRIM3, TMEM184C, PNMA1, DIRC3, ZNF391,
INTS10, AP000317.1, EPM2AIP1, ASF1B, UBXN2B, RPL10A, HSPA1B, TRAP1, SNRNP70, COP1, CNGA4, FSBP, COG4, ZNF213-AS1, HMGXB4, ZFAS1, TOX4, KIF20B, ATP1A1-AS1, ZMYM4, DCP2, SH3TC1, ATP11C, LINC00471, GPS2,
IDNK, SCOC, AL034374.1, RASA1, B4GAT1, ENSG00000198106, ZNF611, AL049541.1, ARMCX2, ENSG00000269811, H3C11, ENSG00000257355, PDCD6IP, POP5, RPL26P22, HEXIM1, DNAH14, ACTR1B, JTB-DT, WFDC21P, METTL9, ANKFY1, MIS18A, PPP2CB, NOD1,
AC243960.3, AC092295.1, AHCY, RNY3, AP000769.2, NBDY, COPZ1, MDS2, FSTL1, FZD8, TRA2A, GADD45A, MLLT10, TTC14-DT, JAG1, LINC01010, OIP5, TNS3, MYNN, GTF2B, ENSG00000258325, KPNA2, PMAIP1, KAT7, PRANCR,
AIMP2, APTR, AC009163.4, MIR3190, FOXD1, MIPOL1, USP39, TBL1XR1, MT2A, LUC7L, UBIAD1, CDC25C, CORO7, CASP3, HJURP, NUFIP2, COXFA4, KCTD3, CNTD1, FYRD1, HNF4A-AS1, AKAP1, LOC105369329, MIR542, SNRPD2,
LOC100533631, ENSG00000249290, ATF6, SCRIB, SLC17A8, MIIP, ENSG00000248121, LOC101929408, VAC14, ENSG00000234692, FMR1, TXNL4A, UBE2Z, TMEM87B, TRIM35, MRS2, PSMC1, ENSG00000259053, AC233280.1, SPRTN, POFUT1, VSIR, CTCF, AL591848.3, GEMIN2,
CLPB, POFUT4, GPAA1, ARID3A, ENSG00000227110, ENSG00000258957, ENSG00000234142, NCOA2, BDKRB2, C2orf42, STK17B, ENSG00000270890, CBLL1-AS1, AC087752.3, ENSG00000283147, LZTS2, ZCCHC2, LINC01794, MYBPC2, SDC4, BICRAL, YTHDF3, C17orf75, ENSG00000248161, GNAI3,
KTI12, ENSG00000141858, MBD3L1, COL6A3, MFAP1, ZNF22-AS1, DYNLL1, PMS2P4, VCPKMT, ENSG00000237609, FBN2, AC108134.2, ZSCAN26, OLA1, COL25A1, STXBP3, AC010761.4, ENSG00000269303, MIR609, CCDC181, IGHMBP2, ENSG00000273432, MPND, BAK1, NEO1,
SNORD45C, WSB1, RAB21, STAM2, SAR1A, C22orf23, SEM1, TEK, DCAF15, ADAP2, AP2B1, LRPAP1, RFX5-AS1, MED22, LMAN2L, ARHGEF37, LRRC52-AS1, LYPLAL1-DT, C1GALT1, RRM2, MEMO1, LENG8-AS1, JMJD4, PIKFYVE, ZNF565,
AC124301.1, CCDC85C, EXOC8, HMGCS1, MAFF, PSMF1, RBM27, TUBG2, COG8, PSCA, MFN1, NHERF1, BDNF-AS, VWA8, TMEM179B, AL807752.2, RPS2, PAN2, C18orf32, URGCP, DSE, ENSG00000271784, NFIB, ENSG00000213981, CENPU,
SNHG15, ENSG00000279774, TBX18, DIABLO, PPM1L, RAB3GAP2, ZFP69B, DLG1, FAM162A, AL137802.2, HNRNPD, TERF1, ATP8B1-AS1, AC034102.3, AGBL5, HIF1A, TGIF1, LSAMP, ENSG00000272562, HARS2, SHISA2, CYP24A1, DERL2, ERV3-1, MIR320A,
ARHGAP42-AS1, FCF1, TBX20, DDB2, RINT1, ZNF280C, AC108025.1, ZNF546, ENSG00000255198, ENSG00000239556, AL359711.2, MAMSTR, ZNF292, ZNF878, SOX11, HSD17B4, DNA2, S100A1, BMPR2, TIAL1, ENSG00000233396, C8orf76, UCKL1, PSMC3IP, SLC38A6,
RNU6-89P, CEBPZ, C19orf12, SMG8, SNAPC2, TMEM263, RPL34, LSP1, PCLO, FKBP1A, METTL26, L3MBTL2, PDHB, PTPRG-AS1, FMC1, SMYD4, HMGN4, HMGB1, AC022509.4, LETMD1, CAB39L, AC008676.1, NPC2, KIFC3, UMAD1,
RNF14, AKT2, GTF2H5, UBL5, PEX13, ORC2, FKTN-AS1, SOCS7, NOL3, ITGA3, TSACC, OS9, PLAGL1, KMT5B, SLC1A4, PSMD2, ZC4H2, ENSG00000236200, PRPF40A, RAB26, ENSG00000266844, SEMA3E, NDUFA8, RBAK, ENSG00000245322,
SNRPD3, BLTP2, AC132872.1, MRPL3, TYW2, TNK2, GTF3A, RNU6-2, STXBP1, ACTR6, VMA22, MALAT1, PTGR1, TNNT3, TOGARAM1, PRRG1, MIR3936, SLC9B2, NAT1, NEU3, ENSG00000241690, ENSG00000267751, RNU6-188P, KAT2A, AL139288.1,
UBA1, STXBP4, RALY, BTG2-DT, CSNK1E, TSPAN9-IT1, LOC100130612, SMG7-AS1, ZBED8L, ENSG00000224888, LINC01572, CMIP, CCNE2, SGF29, ENSG00000244879, ENSG00000272734, NBPF12, TNPO1, RN7SL774P, SLC67A1, DYNC1LI1, ENSG00000140650, MIR5696, ENSG00000253623, LINC02723,
LINC00869, KANSL3, ZNF326, ZNF777, SLC35A5, ALDH4A1, LRRTM4, TMEM263-DT, INTS3, WDPCP, SAP30L-AS1, LIMD1, SSR3, GPR180, PSEN1, EIF4EBP1, TNNT2, YIPF2, CENPA, SP3, NOL7, GGA3, IRAG1-AS1, ENSG00000280744, AC074286.1,
ENSG00000279992, LINC00839, RHBDD2, STARD5, ANKRD13A, MIR4531, SLC35G1, IFT20, JMY, RTTN, STK24, AL080276.2, ABHD10, HSPA5-DT, AC096577.1, KGD4, EFTUD2, IFIT2, LATS1, CRYZ, TRIM28, ENSG00000259686, MIR17HG, ENSG00000224467, DRAM2,
ENSG00000237945, PTX3, ATP5MK, FKTN, PHLDA3, NDUFS5, KRABD5, SNORA4, KCNQ1OT1, LIX1L, RPL17-C18orf32, GTF2H4, AC087292.1, DRG1, CNTNAP2, SETDB1, EPB41L2, AL132711.1, SPATA6, TEX41, PURG, MESD, ASRGL1, AMMECR1, ENSG00000254610,
AC009486.1, TCAF1, ENSG00000273252, SND1, ZNF701, MAGOHB, CTDSP2, UFSP1, NPTX2, ENSG00000196096, LOC100506235, MKRN1, PVALEF, LAMTOR5-AS1, CHCT1, PARL, NUP133, CHURC1-FNTB, ZNF695, TEAD1, AC245052.1, PABPC1L, RTCB, ORC4, AKIP1,
PSTK, AC025580.3, DNAJC30, PARGP1, RPL4, RPL26, SLC35F1, GLCCI1, AP000692.2, MYMX, ACADM, LINC02259, BCL2L1, ALG1, DLD, EFCAB11, DHX40, CRLF1, MRPL51, MATCAP2, SERPINI1, TMEM126A, FAM43A, RNU1-2, SYS1-DBNDD2,
FGF9, AC022154.1, PIGL, H2AC17, GET3, ENSG00000276685, CLDN12, PCIF1, ERGIC2, ITPR3, MDC1, SLC35E3, SPRED2, WDR6, ARRDC3, ZNF267, PIK3R3, STN1, NIN, AL365436.2, RLIG1, TMEM256, ENSG00000257820, TMEM9B, NPC1,
C1QL4, TUBGCP5, RNF141, ENSG00000244627, ZNF347, WAPL-DT, NREP, C6orf47, ENSG00000228288, VPS33B, RIOX1, RCN2, PCBD2, MYO1B, TYW1, FH, ENSG00000224505, STMN1, BANF1, SNRNP27, GOSR2, GSTM4, RAB8B, RNPC3-DT, ZDHHC15,
NNMT, ZNF506, GPBP1L1, TCP1, CALM2, ATXN7L3B, PCNX2, CAPN3, ENSG00000255513, B3GALT9, EXOC4, ENSG00000262879, ZNF823, ERGIC3, DENND5B-AS1, GTF2IRD1P1, VCAN, MYF5, LOC105372480, CARHSP1-DT, IMPA1, TRIM38, C1GALT1C1L, HDGF, TPI1P2,
TASOR2, UAP1, KNTC1, ENSG00000273536, PIK3C3, BAHCC1, FKBP2, GTF3C3, NUF2, CASC18, TMED7, HBS1L, CBX3P2, MTCL1, ZNF503, FBXO24, PSMC6, MBTPS2, PRAF2, AC011445.2, ENSG00000225727, LINC00689, REX1BD, LINC00886, CSNK2A1,
ZNF625, NUDT1, PMP22, LIMA1, SLC67A2, HGH1, MIR100HG, MPIG6B, LINC00467, STK36, FSTL3, MCC, NKAIN1, NDUFAF7, DNAJA2, MTA1, PHACTR1, AC083880.1, CHD5, AC106028.2, NFE2L1-DT, LAMTOR5, HEMK1, CBFA2T2, EAPP,
AARSD1, KLHL28, U2AF2, LINC03065, PNRC1-DT, UQCC1, ENSG00000261782, POLR2F, MTIF3, AFF1, MMP19, AC004908.2, RTN4, RPS6, CAP1, NEK2-DT, ENSG00000229989, ZNF33B, EXOSC3, LINC02028, MRPL9, CBX3, MID1IP1, ENSG00000186854, UBE3B,
NFIA, NEDD4L, ETS2, ZNF317, CHST12, SLC3A2, PEX3, INTS5, ARID4A, ATXN7, ZC3H12C, AL596094.1, ANAPC10, TOMM20, GLUD1P3, ZNF18, ATP10D, ENSG00000156273, ACVR1, FARSA, HIST2H2AA4, ENSG00000272869, CWC25, MYCL-AS1, DNAJC1,
TRAF7, SDHAF4, DDX10, ENSG00000203546, ENSG00000230647, VPS39, RBM39, LAMP2, STK3, MAP2K1, ENSG00000250016, ENSA, POGK, EBF1, HSPBAP1, OSER1, MIR99AHG, THTPA, AC008734.2, HES6, RPL36, LANCL1, KCTD7, SACK1F, BDP1,
SH3BGRL, H1-10, RPS6KA2, PGGT1B, MRPL34, ABHD5, YWHAB, MBOAT2, AF181450.1, BRMS1, CLK2, CLPTM1L, PROCA1, ZNF485, DUSP13B, NDST1, TTC13, ENSG00000278180, LCN15, ASXL1, LIPA, IGFBP3, TBCC, UBXN2A, DSCR8,
ENSG00000154874, AL121672.1, ZNF20, INTS9, CORO1C, RPS4X, MRPL57, TSNAX, IFT22, SLC25A16, ENSG00000259115, ENSG00000271040, LRRC74B, WSCD1, TBCCD1, MCF2L, HMGB2, ENSG00000260924, CCDC15, ISG20, KLF5, TM2D1, ANKRD26, ENSG00000261431, LGI4,
VWA5A, RPAP2, RWDD1, XPO7, PRC1, COX20, LBX2, VIM-AS1, MINDY3, ENSG00000238290, ZNF653, NRBP2, HAUS1, MMP23B, GGH, IL21R, PRKRA, MAP2K2, CTXN1, MIR3189, SSTR5-AS1, LYST, PLAU, TUBGCP3, PLCG1,
ENSG00000253603, SMC6, H2AC11, CHD2, ENSG00000251675, HMGCL, NRAV, SRGAP2, 7SK, AC145207.7, ENSG00000255432, RPS26, NGF, RPS27, ENSG00000233098, TRIM68, RACK1, ENSG00000238287, ENSG00000255663, FAM13A, ENSG00000259522, ENSG00000213297, CYB561D1, UBB, AL157392.4,
ZNF627, AKAP1-DT, LRRC41, GTF2A1-AS1, DNAAF10, MBD3, NCBP3, AL121892.1, ZFP28, SNORD27, WBP2, RNA5SP531, ERN1, EPCIP-AS1, PRKRIP1, ENSG00000228175, NKIRAS1, SDCCAG8, PSMA3-AS1, MPI, ZNFX1, ENSG00000254553, USP12, IER3IP1, PRMT9,
ENSG00000279259, EIF2A, LINC01950, TM2D2, ENSG00000274086, AC022916.1, MIR3928, ENSG00000282988, SELENOF, ULK1, ZNF101, AKAP12, RNU12, LOC101927572, DNAJB4, SEL1L, AC145285.3, SPAG16, GET4, ASIC3, FUZ, LINC03009, ANKS6, NUDT12, ENSG00000233509,
ZNF121, RBM25, NEB, TP53I13, TATDN3, NSA2, AMACR, MAP4K2, SNORA24, ISCU, ENSG00000278918, AC016168.1, ENSG00000258691, CHRND, LGALS1, SRRM5, ADCY9, EPHB3, STAG3L5P, MIR933, ACIN1, ALG10, MMADHC, ZEB2, ACAD11,
ENSG00000248578, NPM1, ENSG00000267748, MUSK, CASP8AP2, CFAP418, EIF2B4, C8orf82, SNORD58B, NEK8, POU4F1, ENSG00000261886, ZNF678, TFRC, CDCA3, MTMR3, NDUFAF3, SNRNP40, GPN2, ADAMTS1, P4HA1, SEMA6C, CIRBP, EZR-AS1, PER1,
TMEM258, H4C8, SPEG, ENSG00000258465, RPS6KB1, DRP2, MEAF6, PLK2, APPBP2, ENSG00000229766, ZNF576, METTL15, RNU6-7, EEF1G, BCAT1, MED12, NDUFB6, PIM3, SCMH1, MKKS, UBA5, RPL11, TEDC1, SPATA20, KRTAP4-9,
DVL2, RN7SL738P, LUC7L2, OSCAR, RBAK-RBAKDN, PCF11, LINC01623, TANK, CHMP7, GAS1, DHRS2, DALRD3, SAMTOR, BCKDHB, ATE1, ENSG00000278966, STARD13, MSANTD4, OXER1, AKIRIN2, IK, RFFL, JMJD1C, PCGF2, ENSG00000276302,
LINC02391, RBX1, TTC28, ARHGEF7, TRMT10C, H1-4, GATM, TCF25, RPS6KB2, LOC127814295, STIM2, ANKRD23, Z94721.1, MAGEH1, LOC124905092, LMCD1, ENSG00000242162, NRIP1, GADD45G, VWA8-AS1, SFTA1P, SPTAN1, ENSG00000259788, SPC25, VTA1,
IPO4, PPP1R3F, SLC43A1, AC007029.1, SNHG16, ENDOV, CDCA4, MOSPD3, RUMY1, ENSG00000257379, RN7SL525P, MRPS26, STIL, NEPRO-AS1, SYP, ENSG00000259784, ENSG00000257906, YAE1, CPEB4, DENND10, SMG7, PYROXD2, YTHDC2, KCNE4, HILPDA-AS1,
ZNF529, GPATCH2, PLCB4, HIST2H2AA3, AC017083.1, NUDT4, LMBR1, ITGB3BP, DNTTIP2, ATAD2, AC023790.2, ZNF623, TAF3, WWOX, EEF1A1, ENSG00000236269, POLR2B, IMP4, FDXR, IGLV5-45, ADGRL1-AS1, IMMT, LIG4, ENSG00000278144, LTB4R,
NR3C1, HM13, SPRED3, ANKMY2, KBTBD6-DT, TUBD1, TACC1, LDC1P, THAP9, TRIM72, SBDS, IDH2, TSPAN14, MEAK7, MNMIP1, MYL6, ZNF71, PLEKHA8P1, AC114271.1, DMAP1, CHMP2A, CDK19, MOSMO, PABPC1, LIN9,
ENSG00000281010, AC138956.2, RGS5, AC026726.1, DOK6, PAG1, ENSG00000258017, RNA5SP241, ZNF473, RNU6-8, SHBG, KDM4A, DNAJB1, DIS3L2, ELAVL2, MRPL18, LNCATV, ID3, SMURF2, STK11IP, ENSG00000225807, SNORD1C, POMZP3, LRRN3, AC011495.3,
ENSG00000253853, CCND2, POLR2J, PHIP, RUNX1T1, ESYT2, LRCH3, MIR3912, ENSG00000167807, NRN1, PCMTD1, ENSG00000227775, CHD8, ENSG00000202360, ZNF737, ARHGEF9, HSPE1-MOB4, SNRPN, GFM1, TALDO1, ZNF573, DAB2, ARMC8, PPP1R18, POLR2C,
DYNC2LI1, RPL13, MRPS31, EIF1AD, MACROD2-IT1, NANP, AC005614.1, DDX25, ENSG00000245958, MAST2, C1GALT1C1, ZNF442, SELENBP1, LARP7, ATXN2L, CCAR2, PLCD4, BAIAP2-DT, G6PC3, SPRYD3, VRK3, LOC100996696, SUSD4, SNRPF-DT, AC092436.3,
BBS1, LONP1, H4C1, TCEA1, ZNF543, CSNK1G2, LOC124902860, ADGRA3, ENSG00000279171, LRRN4, ZHX3, DYSF, CAP1P2, HDAC4-AS1, SNORD25, RAB2B, PIGK, COL5A2, FILIP1L, CETN3-AS1, EIF3F, SRSF5, H3C10, PNO1, AC008443.3,
CPNE1, SIX5, MYPOP, WDFY3, GSTK1, L2HGDH, LSM4, CEP95, PACRG-AS3, TAF12, SP2, RPL18A, AREL1, ACAD8, ENSG00000265342, CHD7, AC004895.1, ENSG00000219669, ZNF682, ABHD8, DNAJA1, DENND4B, ZNF461, METTL22, LINC02944,
KDM2A, CBLL1, IMMP1L, C11orf71, DPH3, DOHH, NUDT13, SYNJ2BP-COX16, FAM111B, MED15P9, ENSG00000242759, CHAMP1, COX16, FOXJ3, AFG3L2, CLIC4, HYCC1, TIMM17A, GOLGA3, ZBED8, EPC1, ANKRD9, EEF1AKMT3, DEPDC5, INHA,
AKT1, MIR191, AC008738.1, TMEM127, ZNF830, NME7, RAD54B, YWHAG, CD68, CLOCK, RPL37A, ZNF706, DYNLRB1, KAT6B, WDR5B-DT, ENSG00000272146, FXR1, RNASE4, MEIS2, PROSER2-AS1, GOPC, NUDCD1, BDKRB1, OAT, BFSP2-AS1,
TTYH3, ENSG00000279814, RGS8, SLC35B4, GNA12, WDR91, AC135178.4, H2BC8, MASCRNA, TP53TG1, PANK2, DDIT3, RPSA, MIDN, SAT1, AC091212.1, RFX5, ENSG00000272980, CDK12, RNF216, SVIL, SOD2, ENSG00000004866, SDCBP, TMEM217,
ARFGEF1, FAM178B, AC079336.1, ZBTB43, ENSG00000224358, SRP14-DT, AC008080.3, ZCCHC17, CABYR, ENSG00000226701, SAP30BP, EIF3M, MTIF2, LENG8, DUSP6, COA4, MRPL36, SNORA13, RPL34P18, CATSPERD, RSBN1L, WFIKKN2, SGCA, ISLR2, PLK4,
RNA5SP152, NSL1, LINC01013, NDUFB9, TUT4, AL157392.3, FGFR4, RNGTT, SOX12, RNU4-2, CFL1, POLQ, TUBB4B, DDRGK1, BAZ1A, AC022778.1, PIK3CB, EMC1, C1orf74, ST3GAL1, SAFB, SVIP, UGP2, CCNT1, SOD1P1,
WRAP53, INTS6-AS1, STX18, TLK2, UNC13D, LY6S-AS1, MIR4536-1, KDM5B, AL139099.4, AC012368.1, ENSG00000230530, AL118558.3, PCLAF, H2AC8, AL355526.1, NEU1, H3C12, HNRNPH1, TMSB4X, SNAP47, LINC02458, EOLA1-DT, DARS1, SLU7, SUGT1-DT,
AP003469.3, ENSG00000203761, RASAL2-AS1, ENSG00000228274, SLC45A4, VAMP4, AC090617.1, SAT2, CDKN2A, ENOX2, FAM157A, SNX30-DT, PPP2R5D, AL353708.1, DDX49, CYP20A1, MRPL52, BBC3, EXOSC2, RND3, IVNS1ABP, NPAT, TRIM25, WRN, PHF1,
PPID, ZNF354C, APTX, INTS6, MNT, ENSG00000273571, SHROOM3, HSPB3, ATP5MC1, SLC5A6, RHBDD1, FDX2, GSTA3, UNC13B, NR2F2, PTTG1, H2AC6, AC009309.1, LRRC37A3, PTPN12, FBXL12, MBD5, ZNF174, LINC01963, MLEC,
ZNF892, THG1L, CCAR1, DEGS1, ENSG00000263020, RLF, DET1, ZSCAN16, HDAC9, LOC105370670, PGAM5, DDX19A, THAP9-AS1, CASP9, AHSA1, MIA3, HDDC2, SEMA3A, C8orf44, PSRC1, WDFY3-AS2, ENSG00000270876, UGDH, ACTN4, ZNF665,
MFAP4, RNF185, LINC01204, ATP6V1G1P5, FRMD4A, CCDC77, MIR3178, UCK2, LTA4H, KLHL8, TMEM198, KLHL7, ENSG00000259685, FER, AC016831.1, PTGER4, ENSG00000253695, RPS29, LOC124900256, YY1AP1, WDR82, ALPL, AL138812.1, ADCY6-DT, C18orf54,
PRRG2, AC004241.3, KNL1, RNU6-263P, C20orf141, MIR3143, MERTK, TAGLN2, LOC124903372, FTL, MRPS28, ILF3-DT, ING1, ENSG00000257488, ZNF486, CSNK2B, ENSG00000223734, HSPB1, ENSG00000257252, LINC01962, RNASEH1, MARCHF7, ENSG00000276805, ZNF672, TXNDC9,
CNDP2, CHM, RNPC3, RPH3AL-AS1, GPR155, TIMM23, ENSG00000206828, DDX52, AC011466.1, UCHL1-DT, RPH3AL, MIR548H3, RBM45, ADAMTS5, ACADVL, TIAM1, CHLSN, RAPSN, ADAM20P3, AC239868.3, SART3, ARSG, BLZF1, EDEM1, FBLN7,
MRPS6, RNVU1-6, ADGRA2, ZSWIM8, DHX38, TAF15, ADAMTS2, KRTAP2-3, SNORD118, MKLN1, ENSG00000255835, RSL1D1, CTH, PDCD10, SMARCAD1, PSMA3, CFAP119, AC027601.3, MICU2, RPL36AL, MTERF3, YBX3, C2orf69, AC069148.1, ENSG00000236172,
TTC14, ENSG00000273184, MOCS2, SGK1, ARHGAP26-AS1, Z93241.1, STX6, POR, MED13, CACYBP, FBXO11, TVP23B, CCDC9, MIX23, RSRP1, LINC01915, ZNF408, GOSR1, DNAAF11, SLC25A5-AS1, AP001160.3, H2BC6, MON1B, ZNF334, ZNF248,
RNU4-1, ZNF2, C1orf53, ZBTB3, CENPF, RIC8B, ULBP1, CSKMT, TMEM253, GSS, TRAPPC8, ACACA, AC008572.1, PRKG1-AS1, AP001432.1, MSH4, TRPM7, SPHK2, STARD6, ZCWPW1, ODAD3, RNY1, WASF1, ZNF680, DYRK3,
EHBP1L1, PLK1, BZW2, AJUBA, C1orf167, WWC1, YWHAE, AC020656.2, CEP170, KLHL20, MRPL10, TMEM41A, SLC4A1AP, VPS51, RPL10, OAZ2, NDRG3, LMTK2, DCPH1, MIR4757, COQ10B, SH2B1, RC3H1-DT, LINC01547, POLR2J3-UPK3BL2,
TATDN1, MTHFD1L, NDRG4, APPL2, CPXM1, RABGAP1L, PSMD3, NTPCR, CACNA2D1, MAP4K3-DT, SMAD3-AS1, DNTTIP1, CPSF6, ADAMTS10, ENSG00000169093, ENSG00000229097, INPP1, EIF2D, ELP4, ELMOD3, SNX5, ALG10B, SYS1, ZRANB2-DT, CFAP61,
PAN3, LINC01567, GRB2, LRCH4, PIK3C2A, HPS5, ENSG00000277511, RNVU1-18, SPCS2, EFHC1, ENSG00000226314, AC010280.1, ENSG00000249245, PXDNL, MCUR1, TAF13, ENSG00000234076, BRAF, NINL, ID1, MBD2, POLR1E, PDIA4, CALM1, ADAMTS6,
MLLT6, ENSG00000231441, PDXK, MANEA, SF3B6, ANKRD18B, Y_RNA, VEPH1, SLC26A4, PTK2B, PPP1R9A-AS1, LINC01483, TTC39B, AC026471.1, ZKSCAN8, MTMR7, AL365356.3, LAPTM4A, CNOT4, VIPAS39, PTER, RPS11, LINC02739, GPX4, TINF2,
ZNF765, WDR11-DT, YME1L1, RRAS, AC004839.2, INTS1, MOCS3, TCHP, HSD17B10, ZNF143, BX323046.1, LOC124909496, ST3GAL3, JPT1, ZNF451, PIP4P1, PTPRA, NEK11, CARS2, OLFML3, GUF1, ENSG00000251298, PTS, ZMAT4, ENSG00000233974,
DDX50, ENSG00000233723, SNX6, USP34-DT, IGHVII-30-1, ENSG00000258677, WBP4, GSTCD, H2BC21, NKRF, PRELID3BP5, SPATS2, PLEKHS1, TUBE1, LYPD6B, HEXIM2, C1QA, CWF19L2, ENSG00000215838, GTF3C2-AS2, SYT8, VASN, ZNF35, RNA5SP304, SKIDA1,
GALC, AC108673.3, FBXL4, TP53RK, AC100793.2, ENSG00000255968, SLC15A4, MRPL21, NAXE, TFF3, RPS23, USP7-AS1, MAP3K3, LRIG3, MIR5087, RNF7, AURKB, XIRP2, PLEKHA2, ZNF524, SLC60A2, ZNF213, UPF3A, AC013565.3, MLST8,
XKR6, ENSG00000239985, HNRNPA3, KRTAP4-7, DNM1L, SSTR5, POLR3E, TROAP, AC092810.3, BET1, NOP53, TEX48, TEDC2-AS1, PPP1R15A, RPAP3, CYP2E1, CD9, RSRC1, ENSG00000277119, BCRP3, RNF25, GRK6, B4GAT1-DT, PHLDB2, ENSG00000263934,
LAMB1, B4GALNT3, DEPP1, AMDHD2, BOD1, MPHOSPH6, PANK1-AS1, AC133550.2, USP38, BRD10, KIAA1586, ARHGEF16, NCAPD2, NPLOC4, TMEM184A, TTC32, EGFR, FAM216A, SNORA63, ELMO2, H2BC5, COL1A2, LINC02614, ENSG00000253320, COMMD2,
SNORD12C, RHPN1-AS1, SETD4, IGF2R, PLP2, RNU7-27P, MIR6075, AC087388.1, BORCS7, PPP6R1, ZSCAN23, NUTM1, ATP5MG, DNASE1, SLC35D1, GBA1LP, MYBL1, CEP68, PANK1, GNB4, LMO7, FBXW11, CLEC4OP, ALDH3B1, ANKHD1-EIF4EBP3,
ENSG00000257921, CSNK1D, FAM110A, ASH2L, ISL1, KREMEN2, SLC51A, AC006116.7, CCN2, CBFB, AC078922.1, ENSG00000272752, PRMT2, BCAR3, C20orf96, GGCX, ANKRD36B, TJP1, ENSG00000215158, NME1, EIF2B1, LAMA5, RUFY4, TSPAN10, DYNLT2B,
LTBP1, GSTO2, MNAT1, TOMM22, PHF21A, BIN1, PHOSPHO2, SESN2, MIR125B1, ARFIP1, UTP6, TMEM259, SNHG1, GUSBP11, ENSG00000228958, TARS2, PPM1N, PPIB, RNF146, VAMP7, SCAF1, TTF1, POTEF, SEC14L1, PIP4P2,
GOLIM4, MIR1284, DNAJC18, HS3ST3B1, VTRNA1-1, HRCT1, ENSG00000272888, AC015849.2, WAC, PHRF1, LYPD5, LINC01970, MRPL55, SESN1, SLFN13, FZD1, SMCHD1, ENSG00000120709, NDUFC2-KCTD14, PAX8, PSMD4, TP53I3, WDR75, EFS, ENSG00000213028,
USE1, TAB1, LOC124904613, NBPF11, WBP1, KDM4D, POLRMTP1, ELMOD2, KIFAP3, FZR1, KMT2C, AC007014.2, MIR1246, STIM2-AS1, MPP7, R3HDM2-DT, VTRNA1-2, ATRN, SLTM, AHDC1, RIGI, EML1, HMGN2, SHISA5, CAPRIN2,
TSC22D1, AIDA, COIL, RPL5, LOC124904154, ZNF345, ATF7IP, THUMPD2, RBFOX1, ENSG00000267001, VPS13B-DT, PDGFA, ZNF599, TYW1B, DLG2, GPAT4, EPC1-AS1, EXOSC9, PRKCQ-AS1, EXD2, GSTA4, ENSG00000271853, WDR70, BCL2L10, CLASP1,
PCMTD2, TACO1, GPR153, AC005479.1, PSPH, MVP, SAP18, ZFAND2B, EMSY-DT, MROH6, CSPP1, RPL38, COX10, PRIMPOL, AL354892.1, LINC01235, VPS25, ASNSD1, RARA-AS1, AZIN1, ENSG00000224361, RDH14, TBC1D1, ATRAID, BFSP1,
STK10, PAMR1, PLXND1, CHURC1, UQCC2, OTUD7B, AC053503.5, ENSG00000181222, SCPEP1, IGFBP5, FSCN1, UQCC6, TP53BP2, ENSG00000244301, ENSG00000230821, RANBP3, ENSG00000258633, NOSIP, LOC107985876, SKA3, ENSG00000275294, EXOSC7, PKP4, TMEM100, SNX1,
RAB5IF, AGPAT4, KRABD2, KLHL13, NCAM1, MTG1, LINC02126, LOC105372988, SVOP, CNOT6, RPS12, BUD23, NCOA5, ATRX, NPHP3-ACAD11, AC026458.2, ZNRF2, TGOLN2, FAM117A, EZR, MIR4500HG, COL18A1-AS2, RC3H1, RMP64, DDX3X,
MAPK8IP3, HSD17B7, AC008897.3, PPP6R3, KIF1A, EPS15L1, VCL, APEX2, HILPDA, GPHRA, LINC02112, TANC1, BROX, ENSG00000230570, ENSG00000255121, NT5DC3, BRWD3, ZSWIM1, ENSG00000213987, DHX29, ENSG00000254635, HEATR3, SNX30, PDLIM7, RPS5,
ZSCAN22, TOB1-AS1, TP53INP1, RPS10-NUDT3, ENSG00000278866, CDC26, PCID2, RN7SKP218, RAVER1, NDUFV3, ASIC4, SLCO2B1, DNAJC7, SNHG5, SKA1, DENND2B, MTREX, SEPTIN7P9, USP28, ABLIM1, NEK9, ANLN, KLHL22, DDX18, OXNAD1,
RNA5SP283, CCDC121, ENSG00000264772, ENSG00000273106, AC074011.1, ZNF227, ENSG00000233108, CEROX1, CETN3, DDX11, RBMXL1, ZP1, ENSG00000273596, EOLA2-DT, CCDC136, PPM1D, NUP58, CTSB, GPATCH3, ENSG00000230140, PPEF1, KRT20, NPTN, AMZ1, CHTOP,
CDK5RAP1, EMSY, WDR1, UQCC5, LIF-AS1, H2BC12, EME1, AL353708.3, NCAM1-AS2, ENSG00000272081, HIST1H3B, RPL21, USP2, ENSG00000258675, KRT7, EED, SLC25A12, LOC105376060, NCEH1, MYD88, TRMT5, TAF6, LOXL2-AS1, PPP1R3D, LINC02809,
ZBTB10, PITRM1, RPL13A, NCBP2, AMBRA1, HTR7P1, AC137630.3, AL158211.3, AC010654.1, MRPL54, CREM, NDUFAF5, SYNE1, AC124067.1, CDC42EP3, JOSD2, ENSG00000272617, SOD1, AC098934.4, KLHDC2, RPL21P18, SNORA78, ZNF66, RNF121, CCDC102B,
NAPG, ZNF556, PAFAH1B1, USP40, CAMK2B, DTWD1, EIF2S3, ZNF93, ANXA9, DHX35, SHLD3, NSG2, FBXO38, ARPC5L, ENSG00000254732, SIPA1L3, ZNF182, LSM5, WEE1, TRIP6, SNAI1, CARD8, LINC02090, PIK3C2B, FAM88B,
CUL3, ACSF2, CDKL3, RNF103, WWP1, RWDD2B, CHD3, TRMT1L, KIF5B, KRT80, RRAGA, ZNF260, UBE2W, AC024575.1, RAB10, ENSG00000256950, AC015912.3, H2BC17, SPIDR, NAGA, CIB2, AC008438.2, PDLIM3, PRND, EFCAB7,
BMP2K, DCXR, NSUN5, ZNF431, ENSG00000238045, AC005845.1, ENSG00000281969, GHET1, ENSG00000230185, XPO1, HNRNPC, CYB5A, ENSG00000225742, MAP4K5, TMEM120A, IP6K2, ATP5F1A, TRIM62, SLC12A9, FKBP7, MYC, RETREG2, FYN, NDUFB5, MED10,
RFC3, FMC1-LUC7L2, SUCLG1, ADAMTS7P4, ENDOG, FAM86C2P, ENSG00000271991, CDKN1A, KBTBD6, SMTN, PSD3, RPL7, ENSG00000282682, UTP23, NDUFA2, LINC02987, AL133304.2, ENSG00000253330, TMCC2, SLC30A9, MON1A, PITPNA, SNRPD1, MEOX1, PYCR1,
AL590714.1, TTC1, PCBP2, CBX4, SLC15A3, PPP1CC, CALR3, RPS4XP16, KCTD2, ENSG00000257818, ATP7B, MIS12, TPST2, ANXA11, RPL37P10, GAS5, UBE2Q1, C2orf68, SNORD48, ZBED6, PPA1, STX7, STAG3L1, ALG5, EVI5,
TMBIM6, ENSG00000258503, EIF3J-DT, TIAM2, TIA1, RAMP1, CNP, MIR181A2HG, CHAC2, SLC1A5, SLC66A3, WDR74, DNAJB11, SOAT1, TBC1D10A, GUSB, N4BP1, MED11, ENSG00000233644, POP1, MIR4268, CDK11A, LINC00327, NPIPB2, C2orf76,
R3HCC1L, ENSG00000278050, MRPL4, CHCHD1, ENSG00000064489, H2AX, CCT6A, RPRD2, UBE2I, RPL19, VAMP1, UBE2S, CBX5, PABPC4, TIPIN, HOXA4, CCDC126, ANKRD49, ENSG00000133961, TNPO3, DIMT1P1, C12orf57, TCEAL9, VAPA, RBM17,
SLC28A2-AS1, IMMP2L, NORAD, SLC2A8, POLR3B, INPP5K, URI1, ACLY, COMMD3, ZNF888, RLIM, MYOM2, TCTN3, ACAD10, AL136301.1, ZNF385A, ECM1, ENSG00000263787, AL162151.1, AHCTF1, KLHL41, THAP1, LOC284798, CLIP1, PPM1B,
WDR83, SLC39A10, CAPS2, RC3H2, POM121C, PSMD9, ZBTB8B, ILF2, H1-9P, GPR176-DT, LOC101929227, COX6B1, ZNF181, ZFYVE16, TNRC6C, ZC3HC1, RBM28, IPO7, FKBP3, COPS5, NCAPG, MT1X, SULF1, HSP90AB1, DES,
SNORD55, MIR5188, EIF3J, COPS4, MIR206, TBC1D23, RIDA, ENSG00000234784, TFAP2A, LINC02212, METAP1, TBC1D16, C11orf24, ZNF805, SPOCK2, NCOA1, RBMX2, PCBP1, MRTFA, ZGRF1, BEND7, TIGD4, PJVK, DONSON, TMEM201,
ANP32E, CKS2, SLX4, H4C4, ENSG00000105793, GLRX2, RASSF4, AGK, XRRA1, ENSG00000229473, ENSG00000255050, CDC42, STBD1P1, GINS3, ZNF250, ENSG00000230634, EMX1, TMA16, RBM3, MASTL, AP5S1, HEBP1, SPDL1, WDR43, BIRC6,
CALU, ENSG00000248587, FABP5P5, ARHGAP28, GIHCG, MGAT2, ENSG00000279378, TSPYL1, HHAT, H2AC13, EIF3H, MRPS7, ENSG00000223635, TNKS, NARS2, EHBP1, MTHFD2L, IFITM2, RPA2, H2AC12, LOC100421336, NSFL1C, PPP1R10, ARL4A, DYRK1B,
LINC00662, SLAIN2, ENSG00000267022, AC073283.2, TDP1, FLNA, AC020765.2, ENSG00000216775, SUGT1P3, ZNF668, CD274, SYNCRIP, ZNF572, USP22, ENSG00000255104, SLC39A14, TNKS2, PSMG3, CHRNG, RPL27A, ENSG00000166272, ZNF133, ZNF692, LINC03014, BLCAP,
MAST4, ZNF780A, PCM1, ENSG00000272677, CAT, UBE3D, SIL1, H1-2, NUCLEOLIN, USP8, HECTD3, POPDC3, CCDC80, ADCK5, TYW5, GTF2H1, KIAA1191, FAM222B, POLR3D, SACS, IRF2BP1, GOLGA4, ENSG00000273750, C14orf119, RARS1
